# X-linked panhypopituitarism

Organism: Xenopus laevis
Source: Alliance of Genome Resources disease annotations
Evidence codes: IEA electronic annotation

A combined pituitary hormone deficiency that has material basis in duplications in the SOX3 gene on chromosome Xq27.1.

Associated genes (2):
- sox3.S (SRY-box 3 S homeolog): implicated via orthology, IEA based on SOX3 (Hsa)
- sox3.L (SRY-box 3 L homeolog): implicated via orthology, IEA based on SOX3 (Hsa)

Identifier: DOID:0111779
Synonyms: PHPX; pituitary dwarfism IV
Parent terms: is a X-linked monogenic disease; is a combined pituitary hormone deficiency
